# PMC3759859 F2

Organism: Homo sapiens
Source: Enrichr library PFOCR Pathways 2023
Set type: genes read from a pathway figure of a published paper
Resource: https://pfocr.wikipathways.org/

Genes (9):
BAD, MDM2, MTOR, PDK1, PTEN, RHEB, RICTOR, TSC1, TSC2

Study: PMC3759859
